Tursiops truncatus: curated Gene Ontology annotations
Source: UniProt-GOA
Evidence codes: EXP inferred from experiment; IDA direct assay; ISS sequence or structural similarity

G protein-coupled opsin signaling pathway (biological process, GO:0016056)
- RHO (Rhodopsin): involved in, ISS

absorption of visible light (biological process, GO:0016038)
- RHO: involved in, ISS

cell-cell adhesion (biological process, GO:0098609)
- E3WCW6 (CD34): involved in, ISS

cholesterol efflux (biological process, GO:0033344)
- APOE (Apolipoprotein E): involved in, ISS

chylomicron remnant clearance (biological process, GO:0034382)
- APOE: involved in, ISS

cochlear outer hair cell electromotile response (biological process, GO:0099129)
- SLC26A5 (Prestin): involved in, IDA PMID:34695838

endothelial cell proliferation (biological process, GO:0001935)
- E3WCW6: involved in, ISS

extracellular exosome assembly (biological process, GO:0071971)
- E3WCW6: involved in, ISS

glomerular filtration (biological process, GO:0003094)
- E3WCW6: involved in, ISS

hematopoietic stem cell proliferation (biological process, GO:0071425)
- E3WCW6: involved in, ISS

hemopoiesis (biological process, GO:0030097)
- E3WCW6: involved in, ISS

high-density lipoprotein particle assembly (biological process, GO:0034380)
- APOE: involved in, ISS

innate immune response (biological process, GO:0045087)
- CYBA (Cytochrome b-245 light chain): involved in, ISS

intermediate-density lipoprotein particle clearance (biological process, GO:0071831)
- APOE: involved in, ISS

lipid catabolic process (biological process, GO:0016042)
- K0J8C4 (Serum amyloid A protein): involved in, ISS

lipoprotein biosynthetic process (biological process, GO:0042158)
- APOE: involved in, ISS

melanosome organization (biological process, GO:0032438)
- APOE: involved in, ISS

mesangial cell-matrix adhesion (biological process, GO:0035759)
- E3WCW6: involved in, ISS

necroptotic signaling pathway (biological process, GO:0097527)
- TNF (Tumor necrosis factor): involved in, ISS

negative regulation of gene expression (biological process, GO:0010629)
- K0J8C4: involved in, ISS
- E3WCW6: involved in, ISS

negative regulation of interleukin-2 production (biological process, GO:0032703)
- E3WCW6: involved in, ISS

paracrine signaling (biological process, GO:0038001)
- E3WCW6: involved in, ISS

phototransduction, visible light (biological process, GO:0007603)
- RHO: involved in, ISS

positive regulation of ERK1 and ERK2 cascade (biological process, GO:0070374)
- K0J8C4: involved in, ISS

positive regulation of angiogenesis (biological process, GO:0045766)
- E3WCW6: involved in, ISS

positive regulation of cholesterol efflux (biological process, GO:0010875)
- APOA1 (Apolipoprotein A-I): involved in, ISS

positive regulation of granulocyte colony-stimulating factor production (biological process, GO:0071657)
- E3WCW6: involved in, ISS

positive regulation of lipid catabolic process (biological process, GO:0050996)
- K0J8C4: involved in, ISS

positive regulation of macroautophagy (biological process, GO:0016239)
- IL4 (Interleukin-4): involved in, ISS

positive regulation of odontogenesis (biological process, GO:0042482)
- E3WCW6: involved in, ISS

positive regulation of phagocytosis (biological process, GO:0050766)
- APOA1: involved in, ISS

positive regulation of phospholipid efflux (biological process, GO:1902995)
- APOA1: involved in, ISS

positive regulation of vasculogenesis (biological process, GO:2001214)
- E3WCW6: involved in, ISS

protein stabilization (biological process, GO:0050821)
- APOA1: involved in, ISS

removal of superoxide radicals (biological process, GO:0019430)
- MB (Myoglobin): involved in, ISS

tissue homeostasis (biological process, GO:0001894)
- E3WCW6: involved in, ISS

transducin-mediated opsin signaling pathway (biological process, GO:0141190)
- RHO: involved in, ISS

triglyceride-rich lipoprotein particle clearance (biological process, GO:0071830)
- APOE: involved in, ISS

vascular endothelial growth factor production (biological process, GO:0010573)
- TNF: involved in, ISS

very-low-density lipoprotein particle clearance (biological process, GO:0034447)
- APOE: involved in, ISS

11-cis retinal binding (molecular function, GO:0005502)
- RHO: enables, ISS

G protein-coupled photoreceptor activity (molecular function, GO:0008020)
- RHO: enables, ISS

carbohydrate binding (molecular function, GO:0030246)
- E3WCW6: enables, ISS

heparan sulfate proteoglycan binding (molecular function, GO:0043395)
- APOE: enables, ISS

heparin binding (molecular function, GO:0008201)
- APOE: enables, ISS

identical protein binding (molecular function, GO:0042802)
- APOE: enables, ISS

low-density lipoprotein particle receptor binding (molecular function, GO:0050750)
- APOE: enables, ISS

nitrite reductase activity (molecular function, GO:0098809)
- MB: enables, ISS

oxygen carrier activity (molecular function, GO:0005344)
- MB: enables, ISS

peroxidase activity (molecular function, GO:0004601)
- MB: enables, ISS

protein homodimerization activity (molecular function, GO:0042803)
- APOA1: enables, ISS

NADPH oxidase complex (cellular component, GO:0043020)
- CYBA: part of, ISS

apical plasma membrane (cellular component, GO:0016324)
- E3WCW6: located in, ISS

basal plasma membrane (cellular component, GO:0009925)
- E3WCW6: located in, ISS

cytoplasm (cellular component, GO:0005737)
- SRY (Sex-determining region Y protein): located in, ISS
- E3WCW6: located in, ISS

external side of plasma membrane (cellular component, GO:0009897)
- E3WCW6: located in, ISS

extracellular exosome (cellular component, GO:0070062)
- APOE: located in, ISS

extracellular matrix (cellular component, GO:0031012)
- APOE: located in, ISS

extracellular region (cellular component, GO:0005576)
- IFNG (Interferon gamma): located in, ISS
- APOE: located in, ISS
- IL1RN (Interleukin-1 receptor antagonist protein): located in, ISS

extracellular vesicle (cellular component, GO:1903561)
- APOE: located in, ISS

glomerular endothelium fenestra (cellular component, GO:0036053)
- E3WCW6: part of, ISS

high-density lipoprotein particle (cellular component, GO:0034364)
- APOE: part of, ISS

intercellular bridge (cellular component, GO:0045171)
- E3WCW6: located in, ISS

intermediate-density lipoprotein particle (cellular component, GO:0034363)
- APOE: part of, ISS

low-density lipoprotein particle (cellular component, GO:0034362)
- APOE: part of, ISS

lysosome (cellular component, GO:0005764)
- E3WCW6: located in, ISS

membrane (cellular component, GO:0016020)
- RHO: located in, ISS

mitochondrial inner membrane (cellular component, GO:0005743)
- MT-CYB (Cytochrome b): located in, ISS

multivesicular body, internal vesicle (cellular component, GO:0097487)
- APOE: located in, ISS

nuclear speck (cellular component, GO:0016607)
- SRY: located in, ISS

nucleus (cellular component, GO:0005634)
- SRY: located in, ISS

perinuclear region of cytoplasm (cellular component, GO:0048471)
- E3WCW6: located in, ISS

photoreceptor disc membrane (cellular component, GO:0097381)
- RHO: located in, ISS

photoreceptor inner segment membrane (cellular component, GO:0060342)
- RHO: located in, ISS

photoreceptor outer segment membrane (cellular component, GO:0042622)
- RHO: located in, ISS

plasma membrane (cellular component, GO:0005886)
- CYBA: located in, ISS
- SLC26A5: located in, EXP PMID:34695838
- RHO: located in, ISS
- E3WCW6: located in, ISS

sarcoplasm (cellular component, GO:0016528)
- MB: located in, ISS

very-low-density lipoprotein particle (cellular component, GO:0034361)
- APOE: part of, ISS
